# positive regulation of double-strand break repair (GO:2000781)

Organism: Homo sapiens
Source: miEAA, GO Annotations indirect mature

microRNAs (742):
hsa-let-7a-2-3p, hsa-let-7a-3p, hsa-let-7a-5p, hsa-let-7b-3p, hsa-let-7b-5p, hsa-let-7c-5p, hsa-let-7e-5p, hsa-let-7f-1-3p, hsa-let-7f-2-3p, hsa-let-7f-5p, hsa-let-7g-3p, hsa-let-7i-3p, hsa-miR-1-3p, hsa-miR-100-5p, hsa-miR-101-3p, hsa-miR-103a-3p, hsa-miR-106a-5p, hsa-miR-106b-3p, hsa-miR-106b-5p, hsa-miR-107, hsa-miR-10b-5p, hsa-miR-1180-5p, hsa-miR-1182, hsa-miR-1184, hsa-miR-1185-1-3p,
hsa-miR-1185-2-3p, hsa-miR-1200, hsa-miR-1205, hsa-miR-1226-3p, hsa-miR-1226-5p, hsa-miR-1229-3p, hsa-miR-122b-5p, hsa-miR-1237-5p, hsa-miR-124-3p, hsa-miR-1247-3p, hsa-miR-1249-5p, hsa-miR-1251-3p, hsa-miR-1252-5p, hsa-miR-1256, hsa-miR-125a-3p, hsa-miR-125b-5p, hsa-miR-126-3p, hsa-miR-126-5p, hsa-miR-1260a, hsa-miR-1260b, hsa-miR-1266-5p, hsa-miR-1267, hsa-miR-127-3p, hsa-miR-127-5p, hsa-miR-1270,
hsa-miR-1275, hsa-miR-128-3p, hsa-miR-1281, hsa-miR-1286, hsa-miR-1287-5p, hsa-miR-1289, hsa-miR-129-5p, hsa-miR-1290, hsa-miR-1293, hsa-miR-1294, hsa-miR-1295a, hsa-miR-1296-3p, hsa-miR-1296-5p, hsa-miR-1301-3p, hsa-miR-1303, hsa-miR-1304-3p, hsa-miR-1307-3p, hsa-miR-132-3p, hsa-miR-133b, hsa-miR-134-5p, hsa-miR-135b-3p, hsa-miR-138-2-3p, hsa-miR-138-5p, hsa-miR-139-5p, hsa-miR-142-5p,
hsa-miR-143-3p, hsa-miR-143-5p, hsa-miR-144-3p, hsa-miR-145-5p, hsa-miR-146a-5p, hsa-miR-146b-5p, hsa-miR-1470, hsa-miR-149-5p, hsa-miR-150-5p, hsa-miR-151a-5p, hsa-miR-151b, hsa-miR-153-3p, hsa-miR-155-3p, hsa-miR-155-5p, hsa-miR-15a-5p, hsa-miR-15b-5p, hsa-miR-16-5p, hsa-miR-17-3p, hsa-miR-17-5p, hsa-miR-181a-2-3p, hsa-miR-181a-5p, hsa-miR-181b-5p, hsa-miR-181c-5p, hsa-miR-181d-5p, hsa-miR-182-5p,
hsa-miR-1827, hsa-miR-183-5p, hsa-miR-185-5p, hsa-miR-186-3p, hsa-miR-186-5p, hsa-miR-188-3p, hsa-miR-18a-3p, hsa-miR-18a-5p, hsa-miR-1908-5p, hsa-miR-1909-3p, hsa-miR-191-3p, hsa-miR-1910-3p, hsa-miR-192-3p, hsa-miR-192-5p, hsa-miR-193b-3p, hsa-miR-194-5p, hsa-miR-195-5p, hsa-miR-196a-3p, hsa-miR-196a-5p, hsa-miR-197-3p, hsa-miR-1976, hsa-miR-199a-3p, hsa-miR-199a-5p, hsa-miR-199b-5p, hsa-miR-19a-3p,
hsa-miR-19a-5p, hsa-miR-19b-1-5p, hsa-miR-19b-2-5p, hsa-miR-19b-3p, hsa-miR-200c-3p, hsa-miR-203a-3p, hsa-miR-203a-5p, hsa-miR-204-5p, hsa-miR-205-3p, hsa-miR-206, hsa-miR-208a-3p, hsa-miR-208b-3p, hsa-miR-20a-5p, hsa-miR-20b-3p, hsa-miR-20b-5p, hsa-miR-21-5p, hsa-miR-211-5p, hsa-miR-2114-5p, hsa-miR-212-3p, hsa-miR-214-5p, hsa-miR-215-3p, hsa-miR-215-5p, hsa-miR-216a-5p, hsa-miR-216b-5p, hsa-miR-217-5p,
hsa-miR-218-5p, hsa-miR-219a-2-3p, hsa-miR-22-3p, hsa-miR-221-3p, hsa-miR-222-3p, hsa-miR-222-5p, hsa-miR-223-3p, hsa-miR-224-3p, hsa-miR-2392, hsa-miR-23a-3p, hsa-miR-23a-5p, hsa-miR-23b-3p, hsa-miR-23b-5p, hsa-miR-24-1-5p, hsa-miR-24-3p, hsa-miR-2467-5p, hsa-miR-25-3p, hsa-miR-2681-5p, hsa-miR-2682-3p, hsa-miR-26a-5p, hsa-miR-26b-5p, hsa-miR-27b-3p, hsa-miR-296-3p, hsa-miR-29a-3p, hsa-miR-29a-5p,
hsa-miR-29b-3p, hsa-miR-29c-3p, hsa-miR-300, hsa-miR-302a-3p, hsa-miR-302b-3p, hsa-miR-302c-3p, hsa-miR-302c-5p, hsa-miR-302d-3p, hsa-miR-302e, hsa-miR-30a-5p, hsa-miR-30b-5p, hsa-miR-30c-5p, hsa-miR-30d-5p, hsa-miR-30e-5p, hsa-miR-31-5p, hsa-miR-3123, hsa-miR-3125, hsa-miR-3126-3p, hsa-miR-3128, hsa-miR-3129-3p, hsa-miR-3130-3p, hsa-miR-3131, hsa-miR-3135b, hsa-miR-3137, hsa-miR-3140-5p,
hsa-miR-3143, hsa-miR-3144-5p, hsa-miR-3149, hsa-miR-3150b-3p, hsa-miR-3154, hsa-miR-3156-3p, hsa-miR-3158-3p, hsa-miR-3158-5p, hsa-miR-3160-3p, hsa-miR-3167, hsa-miR-3173-3p, hsa-miR-3175, hsa-miR-3176, hsa-miR-3177-5p, hsa-miR-3179, hsa-miR-3180, hsa-miR-3180-3p, hsa-miR-3182, hsa-miR-3183, hsa-miR-3185, hsa-miR-3188, hsa-miR-3190-3p, hsa-miR-3190-5p, hsa-miR-3191-3p, hsa-miR-3194-3p,
hsa-miR-3196, hsa-miR-3198, hsa-miR-32-5p, hsa-miR-3202, hsa-miR-320a-3p, hsa-miR-320b, hsa-miR-320c, hsa-miR-320d, hsa-miR-324-3p, hsa-miR-324-5p, hsa-miR-326, hsa-miR-328-3p, hsa-miR-328-5p, hsa-miR-329-5p, hsa-miR-331-3p, hsa-miR-335-5p, hsa-miR-33a-5p, hsa-miR-33b-5p, hsa-miR-340-3p, hsa-miR-342-5p, hsa-miR-34a-3p, hsa-miR-34a-5p, hsa-miR-34b-3p, hsa-miR-3529-3p, hsa-miR-3611,
hsa-miR-3612, hsa-miR-3613-3p, hsa-miR-3613-5p, hsa-miR-3615, hsa-miR-3616-3p, hsa-miR-3617-5p, hsa-miR-3618, hsa-miR-363-3p, hsa-miR-363-5p, hsa-miR-3646, hsa-miR-3658, hsa-miR-3664-3p, hsa-miR-367-3p, hsa-miR-367-5p, hsa-miR-3672, hsa-miR-3680-3p, hsa-miR-3681-5p, hsa-miR-3686, hsa-miR-3688-5p, hsa-miR-369-3p, hsa-miR-3692-5p, hsa-miR-370-3p, hsa-miR-371a-5p, hsa-miR-371b-5p, hsa-miR-372-3p,
hsa-miR-372-5p, hsa-miR-373-3p, hsa-miR-373-5p, hsa-miR-374a-5p, hsa-miR-374c-3p, hsa-miR-374c-5p, hsa-miR-376a-2-5p, hsa-miR-376a-5p, hsa-miR-377-3p, hsa-miR-378a-3p, hsa-miR-378a-5p, hsa-miR-381-3p, hsa-miR-382-3p, hsa-miR-3910, hsa-miR-3912-3p, hsa-miR-3916, hsa-miR-3920, hsa-miR-3925-5p, hsa-miR-3926, hsa-miR-3927-3p, hsa-miR-3928-5p, hsa-miR-3934-5p, hsa-miR-3940-3p, hsa-miR-3940-5p, hsa-miR-3944-5p,
hsa-miR-3973, hsa-miR-3975, hsa-miR-3976, hsa-miR-409-3p, hsa-miR-412-3p, hsa-miR-423-3p, hsa-miR-424-3p, hsa-miR-425-5p, hsa-miR-4252, hsa-miR-4260, hsa-miR-4262, hsa-miR-4267, hsa-miR-4268, hsa-miR-4271, hsa-miR-4277, hsa-miR-4279, hsa-miR-4282, hsa-miR-4289, hsa-miR-4294, hsa-miR-4301, hsa-miR-4303, hsa-miR-4304, hsa-miR-4306, hsa-miR-4309, hsa-miR-431-5p,
hsa-miR-4316, hsa-miR-432-3p, hsa-miR-4321, hsa-miR-4324, hsa-miR-4327, hsa-miR-4328, hsa-miR-4329, hsa-miR-4421, hsa-miR-4423-5p, hsa-miR-4429, hsa-miR-4433a-3p, hsa-miR-4434, hsa-miR-4436b-3p, hsa-miR-4446-3p, hsa-miR-4446-5p, hsa-miR-4447, hsa-miR-4451, hsa-miR-4460, hsa-miR-4464, hsa-miR-4467, hsa-miR-4469, hsa-miR-4470, hsa-miR-4472, hsa-miR-4474-3p, hsa-miR-4474-5p,
hsa-miR-4476, hsa-miR-4477a, hsa-miR-448, hsa-miR-4483, hsa-miR-4487, hsa-miR-4488, hsa-miR-4490, hsa-miR-4499, hsa-miR-449a, hsa-miR-449b-5p, hsa-miR-4501, hsa-miR-4504, hsa-miR-4507, hsa-miR-450a-2-3p, hsa-miR-450b-5p, hsa-miR-4510, hsa-miR-4516, hsa-miR-4518, hsa-miR-4520-5p, hsa-miR-4525, hsa-miR-4528, hsa-miR-4531, hsa-miR-4533, hsa-miR-4534, hsa-miR-455-3p,
hsa-miR-4632-5p, hsa-miR-4642, hsa-miR-4644, hsa-miR-4649-3p, hsa-miR-4652-3p, hsa-miR-4652-5p, hsa-miR-4656, hsa-miR-4659a-3p, hsa-miR-4659b-3p, hsa-miR-4662a-3p, hsa-miR-4663, hsa-miR-4665-5p, hsa-miR-4666a-3p, hsa-miR-4667-3p, hsa-miR-4675, hsa-miR-4683, hsa-miR-4684-5p, hsa-miR-4691-3p, hsa-miR-4691-5p, hsa-miR-4694-3p, hsa-miR-4695-3p, hsa-miR-4695-5p, hsa-miR-4697-5p, hsa-miR-4698, hsa-miR-4699-5p,
hsa-miR-4705, hsa-miR-4708-3p, hsa-miR-4708-5p, hsa-miR-4719, hsa-miR-4720-5p, hsa-miR-4721, hsa-miR-4722-3p, hsa-miR-4722-5p, hsa-miR-4723-3p, hsa-miR-4723-5p, hsa-miR-4725-3p, hsa-miR-4727-3p, hsa-miR-4731-5p, hsa-miR-4738-3p, hsa-miR-4741, hsa-miR-4743-3p, hsa-miR-4747-5p, hsa-miR-4748, hsa-miR-4750-3p, hsa-miR-4755-5p, hsa-miR-4761-3p, hsa-miR-4768-3p, hsa-miR-4768-5p, hsa-miR-4770, hsa-miR-4772-3p,
hsa-miR-4774-5p, hsa-miR-4779, hsa-miR-4784, hsa-miR-4789-5p, hsa-miR-4793-3p, hsa-miR-4794, hsa-miR-4799-3p, hsa-miR-483-5p, hsa-miR-484, hsa-miR-485-3p, hsa-miR-485-5p, hsa-miR-486-3p, hsa-miR-488-3p, hsa-miR-490-3p, hsa-miR-493-3p, hsa-miR-493-5p, hsa-miR-497-3p, hsa-miR-498-5p, hsa-miR-499a-5p, hsa-miR-5001-3p, hsa-miR-5006-3p, hsa-miR-5010-5p, hsa-miR-503-3p, hsa-miR-5047, hsa-miR-506-3p,
hsa-miR-507, hsa-miR-508-5p, hsa-miR-5088-3p, hsa-miR-5089-5p, hsa-miR-509-3-5p, hsa-miR-5093, hsa-miR-510-5p, hsa-miR-512-3p, hsa-miR-512-5p, hsa-miR-516a-3p, hsa-miR-516b-3p, hsa-miR-516b-5p, hsa-miR-5193, hsa-miR-5195-3p, hsa-miR-5196-5p, hsa-miR-5197-5p, hsa-miR-519d-3p, hsa-miR-520a-3p, hsa-miR-520b-3p, hsa-miR-520c-3p, hsa-miR-520d-3p, hsa-miR-520e-3p, hsa-miR-520f-5p, hsa-miR-520g-3p, hsa-miR-520h,
hsa-miR-522-3p, hsa-miR-524-3p, hsa-miR-525-3p, hsa-miR-526b-3p, hsa-miR-539-3p, hsa-miR-541-3p, hsa-miR-543, hsa-miR-544a, hsa-miR-544b, hsa-miR-545-5p, hsa-miR-548aa, hsa-miR-548ac, hsa-miR-548ae-3p, hsa-miR-548ah-3p, hsa-miR-548aj-3p, hsa-miR-548am-3p, hsa-miR-548ap-3p, hsa-miR-548aq-3p, hsa-miR-548at-5p, hsa-miR-548bb-3p, hsa-miR-548c-3p, hsa-miR-548d-3p, hsa-miR-548e-5p, hsa-miR-548h-3p, hsa-miR-548j-3p,
hsa-miR-548l, hsa-miR-548n, hsa-miR-548s, hsa-miR-548t-3p, hsa-miR-548x-3p, hsa-miR-548z, hsa-miR-552-5p, hsa-miR-557, hsa-miR-5571-5p, hsa-miR-5572, hsa-miR-558, hsa-miR-5583-5p, hsa-miR-5584-3p, hsa-miR-5588-3p, hsa-miR-5588-5p, hsa-miR-5589-5p, hsa-miR-561-5p, hsa-miR-5681a, hsa-miR-5682, hsa-miR-5691, hsa-miR-5692a, hsa-miR-5698, hsa-miR-5699-3p, hsa-miR-570-3p, hsa-miR-5702,
hsa-miR-5703, hsa-miR-576-3p, hsa-miR-576-5p, hsa-miR-578, hsa-miR-583, hsa-miR-585-5p, hsa-miR-589-5p, hsa-miR-602, hsa-miR-605-3p, hsa-miR-605-5p, hsa-miR-6071, hsa-miR-6077, hsa-miR-6088, hsa-miR-609, hsa-miR-611, hsa-miR-6127, hsa-miR-6128, hsa-miR-6129, hsa-miR-613, hsa-miR-6130, hsa-miR-6133, hsa-miR-6134, hsa-miR-615-3p, hsa-miR-616-5p, hsa-miR-619-3p,
hsa-miR-619-5p, hsa-miR-620, hsa-miR-623, hsa-miR-624-3p, hsa-miR-626, hsa-miR-628-5p, hsa-miR-630, hsa-miR-635, hsa-miR-641, hsa-miR-642b-5p, hsa-miR-643, hsa-miR-644a, hsa-miR-648, hsa-miR-6499-3p, hsa-miR-650, hsa-miR-6501-5p, hsa-miR-6506-5p, hsa-miR-6507-3p, hsa-miR-6510-3p, hsa-miR-6510-5p, hsa-miR-6511a-5p, hsa-miR-6512-3p, hsa-miR-6512-5p, hsa-miR-6514-5p, hsa-miR-6516-5p,
hsa-miR-653-5p, hsa-miR-654-5p, hsa-miR-655-3p, hsa-miR-656-3p, hsa-miR-661, hsa-miR-663a, hsa-miR-664a-3p, hsa-miR-664a-5p, hsa-miR-665, hsa-miR-670-5p, hsa-miR-671-5p, hsa-miR-6720-5p, hsa-miR-6721-5p, hsa-miR-6722-3p, hsa-miR-6727-3p, hsa-miR-6728-3p, hsa-miR-6729-3p, hsa-miR-6730-5p, hsa-miR-6731-5p, hsa-miR-6734-3p, hsa-miR-6735-5p, hsa-miR-6736-3p, hsa-miR-6738-3p, hsa-miR-6745, hsa-miR-6747-3p,
hsa-miR-6748-3p, hsa-miR-6748-5p, hsa-miR-6749-3p, hsa-miR-6751-5p, hsa-miR-6752-3p, hsa-miR-6756-5p, hsa-miR-6758-5p, hsa-miR-6760-5p, hsa-miR-6766-5p, hsa-miR-6769a-5p, hsa-miR-6769b-3p, hsa-miR-6769b-5p, hsa-miR-6770-3p, hsa-miR-6772-5p, hsa-miR-6774-5p, hsa-miR-6777-3p, hsa-miR-6777-5p, hsa-miR-6778-3p, hsa-miR-6780b-5p, hsa-miR-6781-3p, hsa-miR-6783-5p, hsa-miR-6787-3p, hsa-miR-6787-5p, hsa-miR-6790-3p, hsa-miR-6792-3p,
hsa-miR-6793-3p, hsa-miR-6795-3p, hsa-miR-6795-5p, hsa-miR-6797-5p, hsa-miR-6801-3p, hsa-miR-6803-5p, hsa-miR-6805-3p, hsa-miR-6806-3p, hsa-miR-6807-5p, hsa-miR-6808-5p, hsa-miR-6810-3p, hsa-miR-6810-5p, hsa-miR-6814-3p, hsa-miR-6816-5p, hsa-miR-6817-3p, hsa-miR-6821-3p, hsa-miR-6823-5p, hsa-miR-6827-3p, hsa-miR-6828-5p, hsa-miR-6830-5p, hsa-miR-6831-5p, hsa-miR-6833-3p, hsa-miR-6839-3p, hsa-miR-6840-3p, hsa-miR-6841-3p,
hsa-miR-6846-5p, hsa-miR-6848-5p, hsa-miR-6849-3p, hsa-miR-6849-5p, hsa-miR-6856-5p, hsa-miR-6859-5p, hsa-miR-6861-5p, hsa-miR-6864-3p, hsa-miR-6867-5p, hsa-miR-6868-5p, hsa-miR-6869-5p, hsa-miR-6870-3p, hsa-miR-6870-5p, hsa-miR-6872-3p, hsa-miR-6872-5p, hsa-miR-6873-3p, hsa-miR-6873-5p, hsa-miR-6875-3p, hsa-miR-6876-3p, hsa-miR-6876-5p, hsa-miR-6878-5p, hsa-miR-6879-5p, hsa-miR-6884-5p, hsa-miR-6885-5p, hsa-miR-6887-3p,
hsa-miR-6887-5p, hsa-miR-6888-5p, hsa-miR-6889-5p, hsa-miR-6890-3p, hsa-miR-6891-5p, hsa-miR-6893-5p, hsa-miR-7-1-3p, hsa-miR-7-2-3p, hsa-miR-7-5p, hsa-miR-7106-5p, hsa-miR-7109-3p, hsa-miR-7109-5p, hsa-miR-7110-3p, hsa-miR-7111-3p, hsa-miR-7111-5p, hsa-miR-7113-5p, hsa-miR-7114-3p, hsa-miR-7153-5p, hsa-miR-7156-3p, hsa-miR-7160-5p, hsa-miR-7162-3p, hsa-miR-7162-5p, hsa-miR-744-3p, hsa-miR-744-5p, hsa-miR-764,
hsa-miR-765, hsa-miR-766-3p, hsa-miR-767-3p, hsa-miR-769-5p, hsa-miR-7703, hsa-miR-7843-5p, hsa-miR-7844-5p, hsa-miR-7854-3p, hsa-miR-7977, hsa-miR-802, hsa-miR-8055, hsa-miR-8063, hsa-miR-8065, hsa-miR-8066, hsa-miR-8077, hsa-miR-8082, hsa-miR-8085, hsa-miR-873-3p, hsa-miR-873-5p, hsa-miR-876-3p, hsa-miR-876-5p, hsa-miR-877-3p, hsa-miR-877-5p, hsa-miR-885-3p, hsa-miR-891a-3p,
hsa-miR-892b, hsa-miR-9-5p, hsa-miR-924, hsa-miR-92a-2-5p, hsa-miR-92a-3p, hsa-miR-92b-3p, hsa-miR-92b-5p, hsa-miR-93-3p, hsa-miR-93-5p, hsa-miR-937-5p, hsa-miR-940, hsa-miR-942-5p, hsa-miR-9500, hsa-miR-96-5p, hsa-miR-98-3p, hsa-miR-98-5p, hsa-miR-99a-5p
